aminophospholipid translocation (GO:0140331)
Homo sapiens, miEAA, GO Annotations indirect mature

microRNAs (19):
- hsa-miR-96-5p
- hsa-miR-30a-5p
- hsa-miR-6501-3p
- hsa-miR-3919
- hsa-miR-675-5p
- hsa-miR-5087
- hsa-miR-181a-5p
- hsa-miR-16-5p
- hsa-miR-182-5p
- hsa-miR-3925-5p
- hsa-miR-140-3p
- hsa-miR-4468
- hsa-miR-196a-3p
- hsa-miR-1271-5p
- hsa-miR-129-5p
- hsa-miR-2278
- hsa-miR-29b-1-5p
- hsa-miR-335-5p
- hsa-miR-128-3p
